Organism: Candida albicans SC5314
Source: Gene Ontology annotations
Aspect: molecular function
Evidence codes: IBA biological aspect of ancestor; IEA electronic annotation

Genes annotated directly (2):
- CAALFM_C601130WA (uncharacterized protein): enables, IEA; IBA
- CAALFM_C601120CA: enables, IBA

GO term: protein C-terminal S-isoprenylcysteine carboxyl O-methyltransferase activity
Catalysis of the reaction: S-adenosyl-L-methionine + protein C-terminal S-farnesyl-L-cysteine = S-adenosyl-L-homocysteine + protein C-terminal S-farnesyl-L-cysteine methyl ester.
Identifier: GO:0004671
Synonyms: protein-S-isoprenylcysteine O-methyltransferase activity
Parent terms: is a protein C-terminal carboxyl O-methyltransferase activity; is a S-adenosylmethionine-dependent methyltransferase activity
